Organism: Homo sapiens
Source: KEA3, The Kinase Library library
Content: substrates predicted from peptide-array kinase motifs

Predicted substrates (839):
ABCA7, ABCC3, ABI1, ACOT7, ACOT8, ADD1, ADD2, ADD3, ADGRG2, ADGRL2, ADRB1, ADRB2, AEBP2, AGAP2, AHCTF1, AHNAK, AICDA, AKAP9, ALPL, AMOT, ANKS1A, ANO1, ANXA2, ANXA4, APAF1,
APBB1, APBB2, APC, APOBEC3B, APOBEC3F, APOBEC3G, ARAP1, ARAP2, ARAP3, ARHGAP15, ARHGAP19, ARHGAP22, ARHGAP23, ARHGAP30, ARHGAP39, ARHGAP45, ARHGEF17, ARHGEF2, ARHGEF28, ARHGEF7, ASH1L, ATAD2, ATF1, ATG16L1, ATP1A1,
ATP1B4, ATP5F1B, ATR, AURKB, BAHD1, BAZ2A, BCL10, BCL2L11, BCLAF1, BCR, BEST1, BLM, BLVRA, BMPER, BOK, BOP1, BPTF, BRCC3, BRD2, BRPF1, BSN, CABLES2, CACNA1C, CACNG2, CAD,
CAMSAP2, CAMSAP3, CAPN1, CASKIN2, CASP9, CBL, CBX5, CCDC50, CCDC86, CCDC88A, CCDC88B, CCDC91, CCNY, CCSER2, CD22, CDC25A, CDC27, CDC42BPA, CDC5L, CDCA2, CDCA5, CDK12, CDK13, CDK14, CDK16,
CDK17, CDK18, CENPC, CENPT, CEP112, CEP128, CEP170, CEP170B, CEP85, CERK, CERT1, CFTR, CGAS, CGNL1, CHAF1A, CHEK1, CHERP, CHKB, CHN2, CHORDC1, CHRNA4, CHRND, CIAPIN1, CIC, CIITA,
CIT, CLK2, CLK3, CLSPN, COBLL1, CRACDL, CREB1, CRYAB, CRYBG3, CTBP1, CTDSPL2, CUX1, CX3CR1, CYP1B1, DAGLA, DAPK1, DAPK2, DAPP1, DCBLD1, DCLK2, DCPH1, DDA1, DDX17, DDX20, DDX3X,
DEF8, DENND4A, DENND4C, DENND5B, DENND6A, DEPDC5, DEPTOR, DGKZ, DHX36, DLC1, DLG5, DLGAP1, DMAP1, DMTN, DMXL1, DMXL2, DNAH3, DNAJC2, DNAJC8, DNTTIP1, DOCK10, DOCK2, DOCK5, DOCK7, DOCK8,
DPH7, DSP, DTX2, DTX3L, DUOX1, DYNLT1, ECT2, EDC3, EI24, EIF3D, EIF3M, EIF4B, ELFN2, EML3, EP300, EPB41, EPB41L2, EPB41L4B, EPS8L1, EPSTI1, ERCC6, ETV1, ETV5, EVI5, EXOC1,
EXOC2, EXOC3L4, EXPH5, EZH2, F2RL1, FAM117B, FAM135A, FAM171A1, FAM47A, FAM53B, FANCM, FARP2, FASN, FCHSD2, FGF2, FHOD3, FLNA, FMNL2, FMNL3, FNBP1, FNDC3B, FNIP1, FOXP1, FOXP4, FRMD4B,
FRMD8, FRYL, FXYD1, GABRB1, GABRB3, GATA4, GATA6, GCOM1, GCSAM, GEMIN5, GIT1, GIT2, GLCCI1, GMIP, GP1BA, GPATCH8, GPR15, GPR161, GPR174, GPRIN3, GPSM3, GRIK1, GRIN1, GRIPAP1, GRK7,
GRN, GSTP1, GTF2I, GTSE1, GUCA1B, HASPIN, HBP1, HECTD4, HEG1, HELLS, HID1, HIRA, HMGB1, HNRNPC, HNRNPCL1, HNRNPCL2, HNRNPCL3, HNRNPCL4, HNRNPL, HOMER3, HOXB4, HRH1, HSD17B7, HSP90AB1, HSPB1,
HSPB7, HTATSF1, HTR2A, ICE1, ICE2, IER2, IGF1R, IGFBP1, IL1A, IL2RA, ILDR1, INCENP, IRAG2, IRF2BP2, IRF2BPL, IRS1, IRS2, IRS4, ISCU, ITGA4, ITIH4, ITPR1, ITPR3, ITPRID2, JPH1,
KANK2, KAT7, KATNA1, KAZN, KCMF1, KCNH2, KCNJ11, KCNJ13, KCNJ16, KCNJ5, KCNK2, KCNK3, KCNK9, KCNMB4, KCNN2, KCNN3, KCTD20, KCTD3, KCTD8, KDM1A, KIAA1217, KIAA1614, KIAA1671, KIF11, KIF23,
KIF2C, KIF4A, KLC2, KLC3, KLC4, KLHDC7A, KMT2A, KNL1, KPNA2, L3MBTL3, LARP1, LARP4B, LDB3, LEMD2, LEO1, LGALS3BP, LIG1, LIMK2, LIN9, LLGL1, LLGL2, LMBRD2, LMNB2, LMO7, LOXL2,
LPCAT2, LRCH3, LRCH4, LRFN1, LTF, LTV1, LUZP1, LYST, MACC1, MADD, MALT1, MAP3K11, MAP3K2, MAP3K3, MAP3K4, MAP4K1, MAP4K2, MAP4K3, MAP7, MAP7D3, MAP9, MAPKAP1, MARF1, MARK4, MARS1,
MAST1, MBP, MELK, METAP1, MFF, MICAL1, MICALL1, MIDEAS, MINK1, MIS18BP1, MISP3, MKI67, MLF2, MLPH, MMACHC, MMP1, MOB1A, MOB1B, MON2, MORC3, MPP1, MPRIP, MRPL17, MSANTD4, MSH6,
MTCH1, MUC12, MUC17, MYC, MYCT1, MYD88, MYG1, MYH1, MYH15, MYH2, MYH3, MYH4, MYH6, MYH7, MYH8, MYLK, MYO10, MYO1G, MYO7B, MYO9B, MYOF, MYOZ3, MYRIP, MZF1, NADK,
NAV1, NAV2, NCAPD3, NCAPH, NCF1, NCOR2, NDC80, NEB, NEO1, NET1, NEU3, NFATC2IP, NFE2L2, NHLRC2, NHSL3, NIBAN1, NIN, NKTR, NOP2, NOS3, NSD3, NSMCE4A, NUCLEOLIN, NUDC, NUMA1,
NUMB, NUMBL, NUP107, NUP98, OGFR, OGT, ORC1, ORC3, OSBPL10, OTUB1, OTULIN, OXR1, OXTR, P2RY2, P2RY8, P3H3, PABIR1, PABIR2, PAH, PAK2, PALM2AKAP2, PBRM1, PCBP1, PCM1, PCNT,
PDCD4, PDCD5, PDE10A, PDE3A, PDE3B, PDE4A, PDE4B, PDE4C, PDE4D, PDE4DIP, PDE7B, PDZD7, PELI1, PFKFB2, PFKM, PFN1, PHACTR4, PHF3, PHLDA2, PHLDB2, PICK1, PIGB, PIK3AP1, PIKFYVE, PIMREG,
PIN1, PIP5K1A, PITPNM2, PKP1, PKP2, PKP3, PLCL1, PLD1, PLEKHA2, PLEKHA6, PLEKHG3, PLEKHG5, PLEKHH2, PLEKHN1, PLIN1, PLK1, PLPP7, PLS3, PLXNA3, PML, POF1B, POLR2M, POM121, POM121C, PPARGC1A,
PPFIBP1, PPHLN1, PPIA, PPP1R10, PPP1R12A, PPP1R12B, PPP1R12C, PPP1R14A, PPP1R3G, PPP1R8, PPP2R5A, PPP2R5D, PPP2R5E, PRDX6, PREX1, PRKAG2, PRKCH, PRKCQ, PRKD1, PRKD2, PRKD3, PRM1, PRM2, PRP4K, PRR12,
PRR14L, PRRC2A, PRRC2C, PRRT3, PRXL2B, PSMD11, PSME1, PTH1R, PTPDC1, PTPN12, PTPN13, PTPN22, PYCR1, PYGO2, QARS1, R3HCC1, RAB11FIP1, RAB18, RAB1A, RAB1B, RAB3GAP1, RAB42, RACGAP1, RACK1, RAD9A,
RAF1, RAI1, RALGAPA2, RALY, RANBP2, RAP1A, RAP1B, RAP1GAP2, RAPGEF2, RAPGEF6, RARA, RARG, RASAL3, RASGRP2, RASIP1, RASSF1, RBBP6, RBM15, RBM7, REEP1, REEP3, REEP4, REM2, REPS2, REV3L,
RFFL, RFXAP, RGL1, RGS10, RGS18, RGS2, RHBDF2, RHOT2, RHPN2, RIF1, RIMS1, RIMS2, RIMS3, RIN1, RIN2, RIPOR1, RIPOR2, RIPOR3, RNF157, RNF20, RPA1, RPL13A, RPL28, RPL34, RPL7L1,
RPRD2, RPS4X, RPS6, RPTOR, RRAD, RREB1, RSBN1, RSRC1, RTKN, RUNDC1, RUNDC3A, RUVBL2, RYR2, S1PR1, SACK1H, SAFB, SAFB2, SAMSN1, SAV1, SBF1, SCAF1, SCAF11, SCARF1, SCLT1, SCN5A,
SCN7A, SCN8A, SEC23A, SELENON, SENP2, SEPTIN10, SEPTIN8, SERPINB9, SETD1A, SETD2, SETMAR, SF1, SF3B1, SGO2, SH3BP4, SH3PXD2A, SH3RF1, SH3RF3, SHANK3, SHC1, SHCBP1, SHROOM3, SHROOM4, SHTN1, SIPA1,
SIPA1L3, SKI, SLA, SLA2, SLAIN2, SLC14A2, SLC18B1, SLC20A2, SLC45A4, SLC5A3, SLC66A2, SLC8B1, SLC9A5, SLK, SMARCB1, SMIM24, SMTN, SNAI1, SNAI2, SNURF, SNX1, SNX12, SNX2, SNX3, SNX4,
SON, SP100, SPAG9, SPAST, SPATA18, SPATS2, SPATS2L, SPECC1L, SPEG, SPIRE1, SPN, SPTBN1, SRF, SRGAP2, SRRM2, SRSF1, SRSF10, SRSF12, SRSF2, SRSF3, SRSF6, SRSF7, SRSF8, SSTR5, STAR,
STARD13, STARD8, STIM1, STK11, STK38, STRN3, STRN4, STX12, STXBP6, SUCO, SUPT16H, SUPT6H, SUV39H1, SV2A, SVIL, SYMPK, SYNE2, SYNE4, SYNM, SYNPO, SYTL2, TACC2, TACC3, TAF15, TANC2,
TASOR, TBC1D10C, TBC1D4, TBC1D5, TC2N, TCAP, TCF20, TDRD3, TERF2IP, TERT, TFAM, TFE3, TFEB, THOP1, TIAM1, TICRR, TK1, TMEM100, TMEM119, TMEM177, TMX2, TNNI3, TNPO1, TOPORS, TOR4A,
TP53BP1, TP53RK, TPCN1, TPH1, TRA2A, TRA2B, TRAPPC14, TRIM22, TRIM3, TRPC5, TRPM2, TRPM8, TRPS1, TSC22D2, TTC39B, TTN, TUBGCP2, TUSC2, TWIST1, UBE2O, UBR4, UBR5, UBTF, UCKL1, ULK1,
ULK2, UNC119B, UNC45A, USP13, USP31, USP35, UTP25, UVRAG, UVSSA, VANGL1, VAV2, VIPR2, VPS13C, VPS50, VPS51, WDR62, WDR81, WEE1, WNK4, WT1, WWC3, XAF1, YWHAB, YWHAG, YWHAZ,
ZBTB44, ZC3H13, ZC3HAV1, ZCCHC17, ZFC3H1, ZFP36L1, ZFP36L2, ZNF322, ZNF384, ZNF395, ZNF609, ZNF691, ZRANB1, ZZEF1

Kinase: SNRK (SNF related kinase)
